# primosome complex

Organism: Pseudomonas aeruginosa PAO1
Source: Gene Ontology annotations
Aspect: cellular component
Evidence codes: IEA electronic annotation

Any of a family of protein complexes that form at the origin of replication or stalled replication forks and function in replication primer synthesis in all organisms. Early complexes initiate double-stranded DNA unwinding. The core unit consists of a replicative helicase and a primase. The helicase further unwinds the DNA and recruits the polymerase machinery. The primase synthesizes RNA primers that act as templates for complementary stand replication by the polymerase machinery. The primosome contains a number of associated proteins and protein complexes and contributes to the processes of replication initiation, lagging strand elongation, and replication restart.

Genes annotated directly (2):
- dnaB (replicative DNA helicase): part of, IEA
- priA (primosome assembly protein PriA): part of, IEA

Further genes annotated to more specific terms (5):
- dnaG (DNA primase)
- hupB (DNA-binding protein HU)
- PA3940 (DNA binding protein)
- PA4425 (phosphoheptose isomerase)
- PA5348 (DNA-binding protein)

Identifier: GO:1990077
Synonyms: primosome
Parent terms: is a protein-DNA complex; part of replisome
Child terms with annotated genes: core primosome complex (2); DnaB-DnaC complex (1); DnaA-DiaA complex (1); DnaA-HU complex (3)
